Set: folr1
Species: Homo sapiens
Database: Harmonizome dataset GeneRIF Biological Term Annotations
Description: folate receptor 1 (adult). The protein encoded by this gene is a member of the folate receptor family. Members of this gene family bind folic acid and its reduced derivatives, and transport 5-methyltetrahydrofolate into cells. This gene product is a secreted protein that either anchors to membranes via a glycosyl-phosphatidylinositol linkage or exists in a soluble form. Mutations in this gene have been associated with neurodegeneration due to cerebral folate transport deficiency. Due to the presence of two promoters, multiple transcription start sites, and alternative splicing, multiple transcript variants encoding the same protein have been found for this gene. [provided by RefSeq, Oct 2009] (NCBI Entrez Gene Database, 2348)
Set type: biological term
Association: gene-biological term associations from literature-supported statements describing functions of genes
Measurement: association by literature curation

Genes (3):
FOLR1 FOLR2 FOLR3
